Gene set: cardiocyte differentiation (GO:0035051)
Species: Drosophila melanogaster
Database: FlyEnrichr library GO Biological Process GeneRIF Predicted zscore
Set type: genes predicted for the term from their co-expression with genes already linked to it

Genes (57):
- trio (trio)
- Nf1 (Neurofibromin 1)
- Bruce (BIR repeat containing ubiquitin-conjugating enzyme)
- Dys (Dystrophin)
- Nrx-IV (Neurexin IV)
- Slik (Sterile20-like kinase)
- AGO1 (Argonaute-1)
- shot (short stop)
- Pcf11 (Pcf11 cleavage and polyadenylation factor subunit)
- Csk (C-terminal Src kinase)
- EcR (Ecdysone receptor)
- bowl (brother of odd with entrails limited)
- cora (coracle)
- zfh2 (Zn finger homeodomain 2)
- Ser (Serrate)
- rols (rolling pebbles)
- cher (cheerio)
- Mrtf (Myocardin-related transcription factor)
- CrebA (Cyclic-AMP response element binding protein A)
- Sik3 (Salt-inducible kinase 3)
- dally (division abnormally delayed)
- Snoo (Sno oncogene)
- Nlg1 (Neuroligin 1)
- Nrg (Neuroglian)
- klar (klarsicht)
- scrib (scribble)
- fru (fruitless)
- Dad (Daughters against dpp)
- wnd (wallenda)
- Itpr (Inositol 1,4,5,-trisphosphate receptor)
- if (inflated)
- tud (tudor)
- Plp (Pericentrin-like protein)
- Mbs (Myosin binding subunit)
- Tollo (tollo)
- par-1 (par-1)
- Patronin (patronin)
- bun (bunched)
- beta-Spec (beta Spectrin)
- Kdm2 (Lysine demethylase 2)
- kug (kugelei)
- ec (echinus)
- Ptp10D (Protein tyrosine phosphatase 10D)
- wgn (wengen)
- Ten-m (Tenascin major)
- Mical (Molecule interacting with CasL)
- C3G (C3G guanyl-nucleotide exchange factor)
- babo (baboon)
- Eip75B (Ecdysone-induced protein 75B)
- tara (taranis)
- Cirl (Calcium-independent receptor for alpha-latrotoxin)
- elB (elbow B)
- spen (split ends)
- fz2 (frizzled 2)
- shn (schnurri)
- rhea (rhea)
- dlg1 (discs large 1)
